# HTC-116 cell

Organism: Homo sapiens
Source: Enrichr library Tissue Protein Expression from ProteomicsDB
Set type: proteins with high abundance in a cell line or tissue by mass spectrometry
Resource: https://www.proteomicsdb.org/

Genes (301):
ACBD4 ADAM19 ADAMTS10 ADAMTS3 ADGRB3 AFAP1L1 ANKLE1 ANKRD10 ANKRD30BL ANKRD33B ANKS6 ANTKMT AREG ARHGEF19 ARL14 ATAT1 ATF4 ATF6B ATF7IP2 ATXN7L1 AUTS2 AXIN2 BBS1 BCAS4 BCL6
BTBD7 BTC C10orf88 C1orf159 C1orf226 C4orf46 C5orf52 CABP1 CACNA1F CACNB3 CACNB4 CAPN13 CASKIN1 CBLC CCDC34 CCND3 CD244 CDC14B CDK8 CENATAC CENPA CENPP CIBAR1 CLIP4 COL19A1
CRB3 CREG2 CSNK1G2 CTC1 CYP24A1 CYP2C8 DACT3 DBNDD1 DBP DCAF15 DDX11L8 DENND2C DEPDC1 DISP1 DMKN DNAJB3P DNASE1L3 DPY19L4 DRC7 DUSP15 DUSP4 DUSP5 DUSP6 E4F1 ELFN2
EME1 ENTREP3 EREG ESRRG EVX1 F2RL1 FAM149A FAM163A FAM171A2 FAM182A FAM217A FAM219A FAM219B FAM76A FAU FBXO31 FBXO5 FMN2 FOXC1 GABRA5 GAL3ST1 GALNT9 GALNTL5 GARIN5A GLRA1
GPANK1 GPR161 GRIN3A GTSF1 HAS3 HECW1 HIGD1B HOXB4 HOXB7 HOXB8 HPCAL4 HRH1 HSFX1 IL22 IL27RA ING4 INSIG2 INTU IQCJ IRAK2 KCNH2 KITLG KLF2 KLHL18 KLHL24
KMT5A LINS1 LRFN3 LRRC46 LRRC56 LRRC8B MAGI2 MAPK8IP3 MARCHF7 MEI1 METTL22 METTL6 MFHAS1 MIDN MLF1 MLXIPL MMP15 MNX1 MSANTD4 MSX1 MTF1 MUM1 MYO18A MZF1 NEIL1
NEIL2 NEK11 NKD2 NKX2-8 NLGN2 NPHP3 NPW NTSR1 OR2B2 OTUD3 P2RY1 PAQR4 PCDHA11 PCMTD2 PHF13 PLCE1 PLEKHG6 PLEKHM1 PLEKHN1 PLIN5 PMAIP1 POTEF POTEI POU2F2 PPM1D
PPP1R16A PPT2 PRICKLE3 PRR5 PRR9 PRRG4 PRRT3 PXDC1 RAB41 RAET1E RALGDS RALGPS1 RAPGEFL1 RARG RBAK RBM48 RELT REX1BD RFNG RFX2 RGPD5 RGPD8 RLIM RNF103 RNF145
RNF187 RPL37 RPUSD1 RSPO3 RTN4R RXRG SAMTOR SCARA3 SEMA4G SETD4 SFT2D1 SGIP1 SH2B2 SH2D1B SH2D5 SH3BP2 SH3RF2 SLC12A8 SLC1A1 SLC26A11 SLC2A4RG SLF1 SLF2 SNN SOCS6
SP6 SPINK9 SRPX STRADA SV2B TAF13 TAS2R8 TBC1D14 TBX18 TBX2 TEDC1 TEDC2 TGIF1 TGM5 THAP3 TIAM1 TM4SF20 TMBIM4 TMEM51 TMEM54 TMEM67 TMEM8B TNFRSF10D TNFRSF6B TNFSF4
TPRA1 TRAIP TRIML2 TSNARE1 TTBK2 UBOX5 ULBP2 ULK2 UPB1 USP12 USP30 VCF1 VWDE WIPF3 WNT10B WSB2 XRCC3 ZBTB44 ZBTB5 ZBTB8A ZC3H12A ZDHHC23 ZFP36 ZFYVE28 ZKSCAN4
ZMAT5 ZNF10 ZNF136 ZNF146 ZNF26 ZNF267 ZNF273 ZNF275 ZNF276 ZNF34 ZNF358 ZNF383 ZNF385B ZNF395 ZNF408 ZNF410 ZNF445 ZNF496 ZNF502 ZNF580 ZNF639 ZNF746 ZNF790 ZNF865 ZUP1
ZXDC
